Set: Kidney Distal Convoluted Tubule Epithelial cell - Kidney
Species: Homo sapiens
Database: Enrichr library HuBMAP ASCTplusB augmented 2022
Set type: marker genes of a cell type
Resource: https://hubmapconsortium.github.io/ccf-asct-reporter/

Genes (102):
- A1CF (APOBEC1 complementation factor)
- ACMSD (aminocarboxymuconate semialdehyde decarboxylase)
- ACSM2A (acyl-CoA synthetase medium chain family member 2A)
- ACSM2B (acyl-CoA synthetase medium chain family member 2B)
- ACSM5 (acyl-CoA synthetase medium chain family member 5)
- AFM (afamin)
- AGXT2 (alanine--glyoxylate aminotransferase 2)
- ALDH1L1 (aldehyde dehydrogenase 1 family member L1)
- ALDH8A1 (aldehyde dehydrogenase 8 family member A1)
- ALDOB (aldolase, fructose-bisphosphate B)
- ANKS4B (ankyrin repeat and sterile alpha motif domain containing 4B)
- AQP2 (aquaporin 2)
- ASPA (aspartoacylase)
- ATP6V0A4 (ATPase H+ transporting V0 subunit a4)
- ATP6V0D2 (ATPase H+ transporting V0 subunit d2)
- BBOX1 (gamma-butyrobetaine hydroxylase 1)
- BHMT (betaine--homocysteine S-methyltransferase)
- BSND (barttin CLCNK type accessory subunit beta)
- CALB1 (calbindin 1)
- CASR (calcium sensing receptor)
- CDH16 (cadherin 16)
- CLCNKA (chloride voltage-gated channel Ka)
- CLDN10 (claudin 10)
- CLDN8 (claudin 8)
- CUBN (cubilin)
- CWH43 (cell wall biogenesis 43 C-terminal homolog)
- CYP4A11 (cytochrome P450 family 4 subfamily A member 11)
- CYP4F3 (cytochrome P450 family 4 subfamily F member 3)
- DAO (D-amino acid oxidase)
- DIO1 (iodothyronine deiodinase 1)
- DMGDH (dimethylglycine dehydrogenase)
- DPYS (dihydropyrimidinase)
- ENPP6 (ectonucleotide pyrophosphatase/phosphodiesterase 6)
- FABP1 (fatty acid binding protein 1)
- FAM151A (family with sequence similarity 151 member A)
- FBP1 (fructose-bisphosphatase 1)
- FGF1 (fibroblast growth factor 1)
- FOXI1 (forkhead box I1)
- G6PC1 (glucose-6-phosphatase catalytic subunit 1)
- GATM (glycine amidinotransferase)
- GGT6 (gamma-glutamyltransferase 6)
- GLYAT (glycine-N-acyltransferase)
- GPD1 (glycerol-3-phosphate dehydrogenase 1)
- HAAO (3-hydroxyanthranilate 3,4-dioxygenase)
- HAO2 (hydroxyacid oxidase 2)
- HMGCS2 (3-hydroxy-3-methylglutaryl-CoA synthase 2)
- HNF4A (hepatocyte nuclear factor 4 alpha)
- HRG (histidine rich glycoprotein)
- KCNJ1 (potassium inwardly rectifying channel subfamily J member 1)
- KCNJ10 (potassium inwardly rectifying channel subfamily J member 10)
- KL (klotho)
- KMO (kynurenine 3-monooxygenase)
- KNG1 (kininogen 1)
- LRRC19 (leucine rich repeat containing 19)
- MIOX (myo-inositol oxygenase)
- MUC15 (mucin 15, cell surface associated)
- NOX4 (NADPH oxidase 4)
- PAH (phenylalanine hydroxylase)
- PCK1 (phosphoenolpyruvate carboxykinase 1)
- PDZK1 (PDZ domain containing 1)
- PIK3C2G (phosphatidylinositol-4-phosphate 3-kinase catalytic subunit type 2 gamma)
- PIPOX (pipecolic acid and sarcosine oxidase)
- PLG (plasminogen)
- PRODH2 (proline dehydrogenase 2)
- RHBG (Rh family B glycoprotein)
- RHCG (Rh family C glycoprotein)
- RORC (RAR related orphan receptor C)
- RP11-690G19.4
- SALL3 (spalt like transcription factor 3)
- SCNN1G (sodium channel epithelial 1 subunit gamma)
- SERPINA4 (serpin family A member 4)
- SERPINA5 (serpin family A member 5)
- SLC10A2 (solute carrier family 10 member 2)
- SLC12A1 (solute carrier family 12 member 1)
- SLC12A3 (solute carrier family 12 member 3)
- SLC13A1 (solute carrier family 13 member 1)
- SLC13A2 (solute carrier family 13 member 2)
- SLC22A12 (solute carrier family 22 member 12)
- SLC22A2 (solute carrier family 22 member 2)
- SLC22A6 (solute carrier family 22 member 6)
- SLC22A7 (solute carrier family 22 member 7)
- SLC22A8 (solute carrier family 22 member 8)
- SLC23A1 (solute carrier family 23 member 1)
- SLC28A1 (solute carrier family 28 member 1)
- SLC2A2 (solute carrier family 2 member 2)
- SLC34A1 (solute carrier family 34 member 1)
- SLC47A2 (solute carrier family 47 member 2)
- SLC4A9 (solute carrier family 4 member 9)
- SLC5A12 (solute carrier family 5 member 12)
- SLC6A19 (solute carrier family 6 member 19)
- SLC7A9 (solute carrier family 7 member 9)
- SUCNR1 (succinate receptor 1)
- TMEM174 (transmembrane protein 174)
- TMEM213 (transmembrane protein 213)
- TMEM52B (transmembrane protein 52B)
- TRPM3 (transient receptor potential cation channel subfamily M member 3)
- TRPM6 (transient receptor potential cation channel subfamily M member 6)
- UMOD (uromodulin)
- UPB1 (beta-ureidopropionase 1)
- UPP2 (uridine phosphorylase 2)
- WDR72 (WD repeat domain 72)
- XPNPEP2 (X-prolyl aminopeptidase 2)
